Gene list: PAK2
Organism: Homo sapiens
Source: Harmonizome dataset MSigDB Cancer Gene Co-expression Modules
Set type: co-expressed gene
Association: gene-gene associations by co-expression of genes across collections of microarray samples
Measurement: gene expression by microarray or RNA-seq
p21 protein (Cdc42/Rac)-activated kinase 2. The p21 activated kinases (PAK) are critical effectors that link Rho GTPases to cytoskeleton reorganization and nuclear signaling. The PAK proteins are a family of serine/threonine kinases that serve as targets for the small GTP binding proteins, CDC42 and RAC1, and have been implicated in a wide range of biological activities. The protein encoded by this gene is activated by proteolytic cleavage during caspase-mediated apoptosis, and may play a role in regulating the apoptotic events in the dying cell. [provided by RefSeq, Jul 2008] (NCBI Entrez Gene Database, 5062)
Link: http://www.broadinstitute.org/gsea/msigdb/cards/GNF2_PAK2

Genes (28):
- ACAP2 (ArfGAP with coiled-coil, ankyrin repeat and PH domains 2)
- ACTR2 (actin related protein 2)
- ACTR3 (actin related protein 3)
- ADAM10 (ADAM metallopeptidase domain 10)
- ARHGDIB (Rho GDP dissociation inhibitor beta)
- ARPC3 (actin related protein 2/3 complex subunit 3)
- ARPC5 (actin related protein 2/3 complex subunit 5)
- BNIP2 (BCL2 interacting protein 2)
- CAPZA1 (capping actin protein of muscle Z-line subunit alpha 1)
- CD53 (CD53 molecule)
- CNOT8 (CCR4-NOT transcription complex subunit 8)
- DOCK2 (dedicator of cytokinesis 2)
- ELF4 (E74 like ETS transcription factor 4)
- FMNL1 (formin like 1)
- GMFG (glia maturation factor gamma)
- HCLS1 (hematopoietic cell-specific Lyn substrate 1)
- MYD88 (MYD88 innate immune signal transduction adaptor)
- OSBPL8 (oxysterol binding protein like 8)
- PAK2 (p21 (RAC1) activated kinase 2)
- PHF21A (PHD finger protein 21A)
- RAF1 (Raf-1 proto-oncogene, serine/threonine kinase)
- SELL (selectin L)
- STAT6 (signal transducer and activator of transcription 6)
- TUT7 (terminal uridylyl transferase 7)
- TYK2 (tyrosine kinase 2)
- USP3 (ubiquitin specific peptidase 3)
- VAV1 (vav guanine nucleotide exchange factor 1)
- WAS (WASP actin nucleation promoting factor)
